Organism: Drosophila melanogaster
Source: Alliance of Genome Resources disease annotations
Evidence codes: IEA electronic annotation

Associated genes (1):
- sws (swiss cheese): implicated via orthology, IEA based on PNPLA6 (Hsa)

Disease: hereditary spastic paraplegia 39
A hereditary spastic paraplegia that has material basis in mutation in the PNPLA6 gene on chromosome 19p13.
Identifier: DOID:0110790
Synonyms: autosomal recessive spastic paraplegia 39; autosomal recessive spastic paraplegia type 39; NTEMND; NTE-related motor neuron disorder; spastic paraplegia 39; spastic paraplegia due to neuropathy target esterase mutation
Parent terms: is a autosomal recessive disease; is a hereditary spastic paraplegia
